Set: Sjogren's Syndrome
Species: Homo sapiens
Database: Harmonizome dataset CTD Gene-Disease Associations
Description: A hypersensitivity reaction type II disease that involves attack of immune cells which destroy the exocrine glands that produce tears and saliva. (Human Disease Ontology, DOID_12894)
Link: http://ctdbase.org/detail.go?type=disease&acc=MESH:D012859
Set type: disease
Association: gene-disease associations by manual literature curation
Measurement: association by literature curation

Genes (12):
- IRAK1BP1 (interleukin 1 receptor associated kinase 1 binding protein 1)
- PHIP (PHIP subunit of CUL4-Ring ligase complex)
- GTF2I (general transcription factor IIi)
- FCGR2A (Fc gamma receptor IIa)
- PTTG1 (PTTG1 regulator of sister chromatid separation, securin)
- TNIP1 (TNFAIP3 interacting protein 1)
- TNFAIP3 (TNF alpha induced protein 3)
- PRDM1 (PR/SET domain 1)
- DGKQ (diacylglycerol kinase theta)
- IL12A (interleukin 12A)
- ITSN2 (intersectin 2)
- STAT4 (signal transducer and activator of transcription 4)
